# PMC3009741__F3

Organism: Homo sapiens
Source: Harmonizome dataset PFOCR Pathway Figure Associations 2024
Set type: pathway
Association: protein-pathway associations extracted from figures in published literature
Measurement: association by literature curation

Bioinformatics Analysis of Macrophages Exposed to Porphyromonas gingivalis: Implications in Acute vs. Chronic Infections (Pathway Figure Optical Character Recognition, )

Genes (7):
- TNF (tumor necrosis factor)
- NOD2 (nucleotide binding oligomerization domain containing 2)
- CCL2 (C-C motif chemokine ligand 2)
- TLR4 (toll like receptor 4)
- TLR2 (toll like receptor 2)
- NOD1 (nucleotide binding oligomerization domain containing 1)
- MYD88 (MYD88 innate immune signal transduction adaptor)

Study: PMC3009741
Link: https://pfocr.wikipathways.org/figures/PMC3009741__F3.html
